DNA replication termination
Aspergillus nidulans FGSC A4, Gene Ontology annotations

The process in which DNA replication at a replication fork ceases; occurs when the replication fork reaches a specific termination site or when two replication forks meet.

Identifier: GO:0006274
Parent terms: is a DNA metabolic process; part of DNA-templated DNA replication
Aspect: biological process
Evidence codes: IEA electronic annotation

Genes annotated directly (1):
- npl4 (nuclear protein localization protein 4): involved in, IEA
